Organism: Homo sapiens
Source: Harmonizome dataset NURSA Protein Complexes
Set type: protein complex
Association: protein-protein complex associations by identification of protein in complex recovered using IP-MS
Measurement: protein complex by immuno-precipitation followed by mass spectrometry

Genes (272):
EIF4G1, POLDIP3, RUVBL2, CEP170, DLST, DDX17, ACTL6A, TPR, RPS16, IMPDH2, CNOT9, GCN1, RPL10A, EXOSC6, ELAVL1, ACTC1, TBL3, MDC1, RPS14, PCMTD2, RIN1, POLR1B, RPS20, EEF1A1, RIF1,
NPM1, RPS4Y1, SNRPD3, RPS11, SEPTIN7, HRNR, RPL14, MYH14, C17orf75, CLASP1, NUFIP1, MAP3K4, ZNHIT3, DCD, NOLC1, S100A7, RFC5, SNRPD1, RPL27A, TRIM33, GTF3C3, PABPC1, EIF4B, PUM3, COPZ1,
NOP58, PEX39, HSPA2, RBM15, ALYREF, CLTC, SNRPE, HSPB1, EFTUD2, DDX50, ACTB, RPL4, TUBB, WTAP, ACTG1, TUBA1B, RPS25, HSPA9, PLRG1, RANBP2, WDHD1, ARID2, MYBBP1A, YWHAE, TRIP13,
RPS8, RPS28, BCAS2, DDX21, CNOT7, CAPN1, ETV6, HCFC1, CTNNBL1, CCT3, RUVBL1, CDC27, RBMXL1, TUBB4B, PACSIN2, S100A9, DHX9, CSTA, HNRNPH2, MARS1, SEPTIN2, DLD, RPS24, HNRNPF, PRPF19,
EEF1A2, TUBB2A, TUBA1C, OGDHL, CAPZB, WIZ, RILPL1, EXOSC1, H1-1, YWHAG, CAP1, HSPA8, KIAA1958, TRIM28, PCBP1, IGFBP3, FNBP4, AKAP13, VIM, HSPA6, IQGAP1, RPL29, SNRNP200, RBBP4, DDX52,
HSP90AA1, HSPA1B, SPEN, CWC15, HNRNPR, PUF60, ACTG2, DNAJC9, PRPF8, DIDO1, MAGED2, PARP1, GOLGB1, FAM91A1, PHF8, CRBN, NUMA1, TCOF1, LYZ, EIF4A3, RPS18, PBRM1, GAPVD1, TAF10, SEPTIN9,
TRIM21, SMARCA4, TARDBP, TOP2B, UBXN2B, KIF5C, FHL2, RYR2, RPS19, PGAM5, RPS9, RPS19BP1, RPL18, CDC5L, HSPA5, UBE2N, ZYX, DDX3Y, H2AC8, RPL30, RPL27, RPL23, DIMT1, GOLGA3, INO80E,
RPS3, RPL19, H2BC10, U2AF2, TUBB7P, GTF3C4, RPS3A, RPL17P39, RFC1, HSPA1L, RPL8, CC2D1A, DSG1, TOP1, PYCR1, KIF2C, GAPDH, RACGAP1, FAM186A, H4C16, CNOT1, RPL12, DNM2, RPL5, RFC4,
RPL31, SMARCC2, EIF4A1, TUBA3E, RPL24, RPS2, RASGRF1, RPLP0, RPL28, PTPN11, TOP2A, MORC2, RPL36, FLNA, RPS7, ZBED1, PRKACA, MATR3, SNU13, KIF23, NAT10, PCBP2, ATAD5, HNRNPC, TRRAP,
TUBB6, RPL3, SMARCE1, HNRNPU, EXOSC4, DDB1, POF1B, FASN, POLR1A, XRCC6, HSP90AB1, GATAD2B, RPLP2, EML3, KPNA1, NPAT, VIRMA, MDM4, SF3B6, TAF9, ACBD3, EXOSC9, RPS23, GTF3C1, HNRNPM,
UBE2E1, POLR1C, RPS13, MKI67, SF3B3, OGDH, SCYL1, ILF2, LMNA, SNX24, C4B, RPL7A, DDX5, RPS15A, RPS6, H1-3, SNRPA, RPL11, DSP, DDIT4, SRP14, INO80

Set: BL4957 (ZNHIT3)
